# negative regulation of cAMP/PKA signal transduction

Organism: Mus musculus
Source: Gene Ontology annotations
Aspect: biological process
Evidence codes: IBA biological aspect of ancestor; IEA electronic annotation; ISO sequence orthology; ISS sequence or structural similarity

Any process that stops, prevents or reduces the frequency, rate or extent of cAMP/PKA signal transduction.

Genes annotated directly (10):
- Rab13 (RAB13, member RAS oncogene family): involved in, ISS; ISO; IEA
- Nucb2 (nucleobindin 2): involved in, ISO
- Oprl1 (opioid receptor-like 1): involved in, ISO
- Pde11a (phosphodiesterase 11A): involved in, IBA; ISO
- Lpar1 (lysophosphatidic acid receptor 1): involved in, ISO; IEA
- Prkar2a (protein kinase, cAMP dependent regulatory, type II alpha): involved in, ISO
- Pde2a (phosphodiesterase 2A, cGMP-stimulated): involved in, IBA; ISO
- Rbm12 (RNA binding motif protein 12): involved in, ISS; ISO
- Pde3a (phosphodiesterase 3A, cGMP inhibited): involved in, IBA; ISO; IEA
- Pde3b (phosphodiesterase 3B, cGMP-inhibited): involved in, IBA; ISO

Genes annotated directly: involved in, IEA; ISO (5):
Pkia, Prkar1a, Prkar1b, Prkar2b, Stk25

Genes annotated directly: involved in, IBA (17):
Pde4c, Pde7b, Pde4d, Pde9a, Pde6b, Pde4b, Pde1b, Pde7a, Pde6c, Pde5a, Pde6a, Pde8b, Pde1a, Pde1c, Pde8a, Pde4a, Pde10a

Identifier: GO:0141162
Synonyms: negative regulation of cAMP/PKA signaling
Parent terms: is a regulation of cAMP/PKA signal transduction; is a negative regulation of intracellular signal transduction
Regulates: negatively regulates cAMP/PKA signal transduction
